immunoglobulin complex
Sus scrofa, Gene Ontology annotations

A protein complex that in its canonical form is composed of two identical immunoglobulin heavy chains and two identical immunoglobulin light chains, held together by disulfide bonds and sometimes complexed with additional proteins. An immunoglobulin complex may be embedded in the plasma membrane or present in the extracellular space, in mucosal areas or other tissues, or circulating in the blood or lymph.

Identifier: GO:0019814
Parent terms: is a protein-containing complex
Child terms with annotated genes: B cell receptor complex (5); immunoglobulin complex, circulating (8); IgG immunoglobulin complex (3); IgA immunoglobulin complex (1); IgM immunoglobulin complex (4)
Aspect: cellular component
Evidence codes: IBA biological aspect of ancestor

Genes annotated directly: part of, IBA (87):
- A0A075B7H8
- A0A075B7H9
- A0A075B7I5
- A0A075B7I6
- A0A075B7I9
- A0A075B7J0
- A0A286ZKR7
- A0A286ZLN6
- A0A286ZMU4
- A0A286ZP42
- A0A286ZQH2
- A0A286ZRA4
- A0A286ZU07
- A0A286ZUL8
- A0A286ZYJ0
- A0A287A3T6
- A0A287A7S8
- A0A287AA42
- A0A287AC24
- A0A287ADE7
- A0A287AE51
- A0A287AKW2
- A0A287ALJ6
- A0A287AM45
- A0A287AM58
- A0A287ANU5
- A0A287APG4
- A0A287ARF7
- A0A287ATE3
- A0A287AU93
- A0A287AUR4
- A0A287AWH3
- A0A287AWQ8
- A0A287AYC4
- A0A287AZS3
- A0A287B1Y4
- A0A287B5G0
- A0A287B8C0
- A0A287BA55
- A0A287BDV3
- A0A287BH28
- A0A287BHK5
- A0A287BLH9
- A0A287BMT4
- A0A287BNX9
- A0A4X1V2B8
- A0A4X1V2W9
- A0A5G2NLY0
- A0A5G2Q7F8
- A0A5G2Q7Q6
- A0A5G2QL02
- A0A5G2QVQ2
- A0A5G2R3C8
- A0A5G2R3Y0
- A0A5G2R5H2
- A0A8D1EHN4
- A0A8W4F9I3
- A0A8W4FAN5
- A0A8W4FGQ7
- A0A8W4FHY5
- A0A8W4FJL3
- A0A8W4FJW4
- A0A8W4FKS3
- A0A8W4FLJ2
- A0A8W4FLJ3
- A0A8W4FMM2
- A0A8W4FN37
- A0A8W4FNE8
- A0A8W4FQC5
- A0A8W4FQM0
- F1S6S1
- F1S6S2
- F1S6S4
- F1S975
- F1S9H7
- F1STC2
- F1STC3
- F1STC5
- I3L6U3
- I3LBK0
- I3LMR4
- I3LT74
- LOC102158035 (uncharacterized LOC102158035)
- LOC110261595 (T cell receptor alpha variable 18)
- TRAV2
- VPREB1 (V-set pre-B cell surrogate light chain 1)
- VPREB2 (V-set pre-B cell surrogate light chain 2)

Further genes annotated to more specific terms (16):
A0A0A0MY58 IGHM CD79A A0A286ZJL9 LIME1 A0A286ZJZ7 SYK A0A8W4F8U6 TMIGD2 A0A8W4FJA1 A0A8W4FC15 CD79B IGLL1 A0A5G2QXT5 P01846 JCHAIN
